# ZC3H8 (zinc finger CCCH-type containing 8)

Organism: Homo sapiens
Source: DoRothEA, low-confidence levels D and E
Confidence scale: A (highest, curated) to E (lowest, predicted from motifs or co-expression)

Confidence D, negative mode of regulation (453):
MGLL FSTL1 COBL CALB2 CAMK2G ABT1 LINC01629 FAM107B EMX2OS PRKCH NSMCE1 CLDN4 COPZ2 EZH2 TACC2 RERE CD247 DENND2B TNS3 FGL1 PYROXD2 LINC01800 FHAD1 POU2F2 DLGAP1
TRIM41 SLC22A5 LHPP PITX1-AS1 NTSR1 SRP68 MIR4296 CD44 BCL3 KLF6 CRIP1P3 EML2 SYNJ2 MALAT1 SLC39A11 LPP ELFN2 LINC00324 JADE2 AGAP1 HDAC4 HM13 ABCA4 TMBIM1 ZFAT
GPAM GSE1 ACP7 ANXA4 OGFOD3 MYOF TMEM184B ST6GAL1 RNU1-4 ARID1A SYT17 TBC1D10A GAS7 TMEM272 RPS3 PRPF31 EEIG1 TOX2 PTK2B CYTH1 PLB1 IGF1R FAT1 ACSBG2 TJP3
EIF3K SEC14L1 RHOF MYO1E SREBF1 BX470102.3 NEAT1 E2F2 RNF43 MIR1244-1 VPS35L CREB5 TXNRD1 AP2S1 SAP30BP UBE2O ITGB5 RNA5SP179 SMYD2 FHL2 BAHCC1 GFPT2 RAB37 FOXK2 PDE4C
DPF3 TRIB1 CYTH4 CHIT1 PKD1L2 SPRY4-AS1 AHDC1 PELATON ZNF385A ERRFI1 IRAG1 BTBD16 MIR31HG LINC00917 NTNG2 AP000695.6 FRMPD2 CAPN2 TRIO TRMT44 MACF1 BCL9L PVT1 ARHGEF3 CFAP161
OSBP2 COL27A1 C1orf220 AKR1A1 PPARGC1B STN1 BAIAP2 HMGN4 ATOH8 PACSIN2 RUNX1 NEDD4L TMEM114 PCYT1A KRT18 CTBS TRAPPC9 LINC01411 ITGA3 GNA12 GSN TERF2 SCARB1 AFF1 GRAMD1B
ELOVL6 ATP2B4 NPAS2 MIR4478 HTR1D SNORA31 SMAD3 KCMF1 H3C9P UQCC1 MYH9 LINC02145 HIVEP3 LMNA CAPZB CUEDC1 CPA5 EHF MICAL2 RN7SKP180 KB PDP1 TBC1D1 NSUN4 SEPTIN9
CRYBB2P1 PCBP1 MIR100HG HMGB3P5 LINC01714 MDGA1 KRT19 ASAP1 DRAIC KIAA0040 VANGL2 MIR7854 DAB2IP FAM110A GRHL2 AFAP1 DNMBP NSFL1C TLN2 TTC7A TCF7L2 AOPEP LINC00887 KIAA1671 TGFBI
CD9 TIAM1 LINC00649 LINC01588 NTPCR TNS2 MYC PLCG2 DUSP7 PXDN WIPI1 YBX2P1 BCAS3 CMB9 HNF1A SLC44A3 OPA3 PBX1 ATP5MFP5 AK2 AXIN2 KATNIP ABLIM1 CFAP68 TSTD2
AC058791.1 TMEM131L PC UPK2 ARSG TSPAN18 LBHD1 FBLN2 NFIA TSPAN14 LINC00592 EGFR TANC1 TMEM51-AS2 SH3BP4 ZFP36L1 RPARP POLA2 SH3PXD2A ITGB6 GLP2R RASD2 HRH1 AC093166.2 ANKFN1
RPL22P19 MIR3925 KSR1 RPEL1 MFAP3 HPCAL1 BANP COTL1 BCAR3 NSMCE2 RNU6-1 VMP1 SLC3A2 RACK1 DYNLT1 ARSB LINC00511 ANXA11 AC007491.1 CITED4 SAR1AP2 OLMALINC GRIN2B TBX3 OSBPL3
SLX4IP AFAP1L2 CLIP2 NOTCH2P1 RNU5F-1 NFX1 KITLG ANXA2 PTMA MYO18A ABHD2 RPTOR SORBS1 PISD SLC25A37 LINC02205 MYEOV AMZ2P2 SSUH2 DAGLB AC093690.1 MIR3193 SREBF2-AS1 ARHGEF10L S100A2
BEST1 GRAMD4 NAT10 FRMD5 SMG5 SHANK2 STAT6 LINC00540 AP000442.4 TNFRSF1A BCL6 ABTB2 UBE2V1 CEACAM19 CSGALNACT1 CASC11 NAV2 ACSL5 CCN4 LINC SPEG DNM2 PAX8 PTPN5 EMP1
NFATC2 KRT8 ZBTB16 LAMC2 CDCP1 GOSR2 LINC01132 F2RL1 CACNA1A COL22A1 AC018866.1 CTD MLPH ID1 ATF4 CELF4 EZR RCC1 KLK8 ZMYND8 OLFML2A BHLHE40 COL16A1 GNAI2 ATP11A
SLC22A23 S100A13 LINC01234 CCAT1 LITATS1 ZNF184 S100A11 PLEKHG3 AC097713.5 RGS9 SPATS2L CD276 RASGRF1 MIR4472 PTP4A2 PDCD11 CBX8 CDK5RAP3 CDC14B XXYLT1 RPS4XP19 RNVU1 PRKAG2 PLEKHA2 KCNMA1
GDPD5 APBB2 WI2 STK24 FAM114A2 CCND3 MDM4 PHF19 PHLDB2 ZC3H4 SMAD6 AC061992.2 RBP1 SLC2A1 NHSL3 IGFBP6 H1-0 ABCC3 KATNB1 HAS3 RNU7-1 UBAP2L MRTFA CPNE2 PSD4
MTMR4 RPGR CLEC16A STEAP3 SFXN3 SRRM3 CLASP1 UBE2H PIWIL2 MIR3918 GPAT3 TACC1 RNA5SP429 RN7SL499P AMPD3 SHISA5 ALPK3 Y_RNA.327 H3C12 ABLIM2 MPO C10orf55 SLC16A5 RGS10 AC067960.1
LASP1 TSEN2 MIR5191 LINC01962 UBASH3B RNF10P1 MRPS22 MSI2 TPCN1 CMIP STPG1 BAIAP2L1 SLC35D4 RXRG TPRG1 EPS15L1 DENND3 VSIR GDF15 LINC01816 BRD7P6 FGFR2 SVIL COL13A1 PPP1R9B
IER5 DNAJB12 DUSP5
